Organism: Mus musculus
Source: miEAA, miRWalk GO mature

microRNAs (14):
- mmu-miR-125b-5p
- mmu-miR-181a-5p
- mmu-miR-1a-3p
- mmu-miR-206-3p
- mmu-miR-301b-3p
- mmu-miR-30a-5p
- mmu-miR-30b-5p
- mmu-miR-30c-5p
- mmu-miR-30d-5p
- mmu-miR-30e-5p
- mmu-miR-324-3p
- mmu-miR-362-5p
- mmu-miR-425-5p
- mmu-miR-7b-5p

microRNA set: GO2000810 regulation of tight junction assembly
